# ZNF256 (zinc finger protein 256)

Organism: Homo sapiens
Source: ChEA3 tissue library, fibroblast
Content: genes co-expressed with the factor in samples of this tissue

Co-expressed genes (300):
RP11-831F12.4, RP4-785J1.1, RPL38P4, MYO5BP3, RP11-26J3.4, RP11-175E9.2, GSTA3, RP11-54O7.10, SNRPGP6, RP11-59K5.1, HAUS4P1, ASPDH, RP11-50D9.4, KRT33A, SUMO2P5, RP11-155G15.3, NT5C1B, KRT18P40, RP1-206D15.5, RP11-299J3.6, DEFB109D, CTD-2315A10.1, CTD-2057J6.2, RP11-91J3.1, RP11-108B14.1,
DYNLT3P1, OVGP1, RHPN2, SETP9, RP11-545E8.1, RP11-367H5.8, MBLAC1, TERF1P1, KB-1562D12.2, RP11-255H23.2, FKBP6, FAM169A, RP11-22C11.1, POU2F1, AKR1B1P6, RP5-1056L3.3, FTLP8, RP11-69L16.3, RPSAP73, WDR3, PRDX3P2, ESRP1, STRBP, CHD7, USP44,
L1TD1, JMJD1C, PPIHP1, IGF2BP1, TLR5, LIN28B, GCA, PPAT, LSMEM1, CRIP3, HSP90AB1, TUNAR, KLKB1, POLR3G, SINHCAF, TRIM71, HLA-DPB2, RP11-727A23.1, ANKRD18CP, NPM1P2, TAF4B, PACSIN1, DHX15, STK26, GPR19,
XRCC5, LA16C-360H6.2, VWDE, HNRNPC, HMGN1P35, ZNF732, CXADR, ZNF8-ERVK3-1, ZBTB39, HSPD1, NR6A1, CRIPTO, GRID2, G3BP1, CTD-2193P3.1, COX17P1, SNRPN, H1-6, TET1, NPM1, RBMX, WDCP, HOMER1, SRSF7, SET,
LRBA, NKAIN1, CTD-2228K2.2, TRIM24, IGF2BP3, MAL2, JARID2, PSPC1, CECR2, RP5-1155K23.4, LIN28A, AC098824.6, ZNF678, ZNF730, P2RY1, CCDC88C, MTRNR2L8, CCND2, RPSAP6, RPL17, INPP5F, PGAM4P1, ZNF93, PELI1, PROM1,
SEPHS1, SPTLC1P5, HTR7, CCNB1IP1, C16orf96, RP11-374M1.10, DGKK, NFE2L3, ERVV-1, ALMS1, SALL4, LRPPRC, RYR2, WNK3, DCP2, RAN, PHF21B, CD24, AIF1L, ZNF75BP, EPB41L4B, TTC9, MT1XP1, KDM1A, RP11-24M17.3,
ZNF43, FABP6, GABRB3, PPM1H, MSH2, ZSWIM5P2, ACVR2B, TRBJ2-2P, KDM6A, RP11-15H20.8, NANOG, PPIAP1, RBM27, FNBP1L, ZNF92, AIF1, SALL2, RP4-560B9.4, F11R, ZNF462, TERF1, FUBP1, RP1-249H1.3, RP5-862P8.2, RP11-1017G21.3,
TFAP2E, CCT2, CTD-2060C23.1, KDF1, BTBD8, ZFP42, KLHL23, FHIP1A, ADAM22, RP11-520B13.8, RP11-316J7.4, VSNL1, MYCN, PPIA, CRYM, TC2N, VASH2, UNG, GRK3, NUP205, EPCAM, JADE1, HSPE1, NLK, AC015977.5,
PRKX, ZNF525, NELL2, LDHB, PAK1, ZNF649, PUS7, ZNF134, TDRP, ADGRV1, PAICS, SOHLH2, ZNF695, HSD17B4, DDX18, NUP155, RBM12, RASL11B, ZNF398, DLGAP3, FGFR2, RAB25, TCEAL2, CAMKV, ZNF24,
RAB3C, ZNF204P, VRTN, SLC7A3, GPR63, ANAPC1, PIM2, AC254560.1, HMGB3, GCNT2, RP11-184B22.2, BNIP3P22, ARHGAP19, RPS13, CEBPZ, MAK16, BOD1, SYT6, LRRIQ4, BUB1B, SUPT16H, STK35, RBM11, ZKSCAN2, SEMA6A,
AL022578.1, PROKR1, AFDN, ENTREP1, TRBJ2-3, FGFBP3, DUSP16, NIPSNAP1, LINC00431, PHC1, USP9X, PLCH1, MORF4L2P1, BNIP3P9, HIC2, ADD2, AGPAT5, ZNF776, ZNF121, TICRR, PPM1B, METTL25, HACD3, RBM12B, LCK,
KCNJ18, PDCD2L, RP11-507K12.1, TXLNG, TRIML2, NPM1P52, CCT6A, NUP107, GRIP1, MDN1, PDE9A, NOP58, C1QBP, DENND1C, ATF7IP, RFWD3, MSANTD3-TMEFF1, NSD1, CCDC141, JPH1, GLDC, TUBB2B, TRMT112P3, MOGAT2, ZNF840P
